GO term: formylglycine-generating oxidase activity
Species: Macaca mulatta
Database: Gene Ontology annotations
Description: Catalysis of the reaction: A [sulfatase]-L-cysteine + O2 + 2 a thiol = a [sulfatase]-3-oxo-L-alanine + hydrogen sulfide + a disulfide + H2O.
Identifier: GO:0120147
Parent terms: is a oxidoreductase activity, acting on a sulfur group of donors, oxygen as acceptor
Aspect: molecular function
Evidence codes: IBA biological aspect of ancestor; IEA electronic annotation

Genes annotated directly (1):
- SUMF1 (sulfatase modifying factor 1): enables, IEA; IBA
